Organism: Homo sapiens
Source: Enrichr library PFOCR Pathways 2023
Set type: genes read from a pathway figure of a published paper
Resource: https://pfocr.wikipathways.org/

Genes (16):
AGO2, ATF4, BMP2, GAD2, HOXA2, IDH1, IGF1R, MMP2, MMP9, NOG, PKD1, RUNX2, SFRP1, SMAD2, SMAD3, SP1

Gene list: PMC7906182 F4
Study: PMC7906182
